Disease: Sick Sinus Syndrome 3
Species: Homo sapiens
Database: Rat Genome Database disease ontology annotations
Identifier: DOID:9001215
Synonyms: SICK SINUS SYNDROME 3, SUSCEPTIBILITY TO; SSS3
Parent terms: is a sick sinus syndrome
Evidence codes: IAGP association of genotype and phenotype

Genes annotated directly (1):
- MYH6 (myosin heavy chain 6): IAGP from OMIM; IAGP from ClinVar PMID:11815426; IAGP from ClinVar PMID:15998695; 10 more
